Organism: Mus musculus
Source: miEAA, miRWalk GO mature

microRNAs (14):
mmu-let-7b-5p, mmu-miR-124-3p, mmu-miR-136-5p, mmu-miR-15a-5p, mmu-miR-181a-5p, mmu-miR-21a-5p, mmu-miR-24-3p, mmu-miR-26a-5p, mmu-miR-29a-3p, mmu-miR-29b-3p, mmu-miR-30e-5p, mmu-miR-340-5p, mmu-miR-425-5p, mmu-miR-497a-5p

microRNA set: GO0050840 extracellular matrix binding
